Organism: Homo sapiens
Source: Enrichr library Enrichr Users Contributed Lists 2020
Set type: gene lists contributed by users
Resource: https://maayanlab.cloud/Enrichr

Genes (370):
ACAA2, ACBD7, ADD3, AFF2, AGTRAP, AIG1, AKR7A2, AKR7A3, AKR7L, ALDH1L2, ALDH3B1, ALDH4A1, ALDH6A1, ALDH7A1, ALPK1, ANKRD26, ANP32B, APLP2, APOBEC3B, APOBEC3D, APOBEC3F, APOBEC3G, APOBEC3H, APOLD1, ARHGAP11A,
ARHGAP19, ARHGAP29, ARHGEF39, ARL6IP1, ASRGL1, ASS1, ATP8B3, AURKA, BARD1, BBC3, BBS12, BBS4, BIRC5, BLM, BORA, BRCA1, BRCA2, BRIP1, BUB1, BUB1B, C1QTNF4, C5, CARHSP1, CAT, CBX1,
CBX5, CCDC15, CCDC150, CCDC77, CCDC85C, CCNB1, CCNF, CCNG1, CCNG2, CD33, CD3E, CD48, CD84, CD96, CDC25B, CDC25C, CDCA3, CDK5RAP2, CDKN2C, CDT1, CEL, CENPA, CENPH, CENPI, CENPK,
CENPL, CENPO, CENPQ, CENPU, CENPW, CEP128, CEP44, CEP78, CFAP263, CHEK2, CIT, CKAP2, CKAP5, CKS1B, CLDN10, CLEC3B, CLGN, CLU, CLYBL, COPG2, COX15, COX8A, CPA3, CPS1, CRAT,
CTNNAL1, CTTNBP2, CYP1B1, DCP2, DCPS, DDAH1, DDB2, DEPDC1B, DHFR, DHFR2, DLGAP5, DMC1, DNA2, DNTT, DUSP19, DUSP4, DUT, DYNC2LI1, DZIP3, E2F7, E2F8, ECT2, EFCAB11, EHHADH, ELP4,
EME1, EPB41L2, EPB41L3, ERI2, ESPL1, ETHE1, ETV4, EZH2, FAM111A, FAM171A1, FANCD2, FANCG, FANCI, FANK1, FAS, FBXO4, FBXO43, FBXO48, FBXO5, FDXR, FRRS1, FUZ, GAS2L3, GAS7, GEN1,
GGH, GGT5, GINS4, GOT2, GPA33, GPR160, GRAP2, GSTZ1, GTF2IRD1, GTSE1, GZMA, HADH, HAUS4, HMGB2, HMGB3, HMGN2, HMGXB4, HMMR, HSDL2, HSPA4L, HYLS1, ICOS, IDH2, IFI27, IFI27L1,
IFI27L2, IGF2R, IGFBP6, IL33R, IMPDH2, INCENP, IPCEF1, IPO5, IQGAP1, IQGAP3, ITGA2B, KCNE3, KCTD7, KIF11, KIF18A, KIF20B, KIF23, KIF24, KIFC1, KNSTRN, KNTC1, KPNA2, LIG1, LMLN, LRIF1,
LRP11, LRRC34, MASTL, MDC1, MELK, MFAP4, MFGE8, MID1, MIS18A, MLH1, MND1, MNS1, MS4A4A, MS4A4E, MT1X, MT2A, MTFR2, MXD3, NCALD, NCAPD2, NCAPG2, NDC1, NEIL3, NEK10, NFATC4,
NMNAT3, NNT, NOSTRIN, NPM3, NREP, NUCKS1, NUDT2, NUP210, NUP62CL, NUSAP1, ODC1, OIP5, ORC1, ORC3, OSCAR, OXCT1, P2RX7, PABPC1, PABPC1L, PABPC3, PAG1, PARPBP, PBK, PCBD1, PCLO,
PDE3B, PDLIM1, PEX11A, PHF7, PHGDH, PIF1, PLCH1, PLD1, PLEKHG3, PLK4, PLOD1, POC1A, POLD3, PRAM1, PRC1, PRDX2, PRIM1, PRIM2, PRR11, PSRC1, PTPRF, PTTG1, PTTG2, PTTG3P, RACGAP1,
RAD21, RAD51, RAD51AP1, RAD51B, RAD54L, RBMX, RDM1, RGS17, RMI2, RNASE6, RNASEH2A, RNPEP, RPL39L, RRM1, RTKN2, RTTN, RUMY1, RUMY2, RUMY3, RUMY4, SACK1D, SAMSN1, SASS6, SERPINB10, SESTD1,
SHMT1, SHMT2, SIGLEC10, SIGLEC11, SIGLEC16, SIGLEC6, SKA1, SKA3, SLC16A14, SLC16A6, SLC25A5, SLC7A3, SMC2, SMC4, SMTN, SNAP25, SNRPA, SNX24, SPAG5, SPDL1, SPNS3, STAC3, STAP1, STIL, STMN1,
STPG1, SUCLG2, SULT1B1, TADA3, TCTN2, TESC, THAP2, TICRR, TIMELESS, TLN2, TM7SF3, TMEM106C, TMEM107, TMEM143, TMEM144, TMEM254, TMEM256, TMEM71, TNFRSF19, TPPP, TPX2, TRMT10A, TXNL4B, TYMS, TYRO3,
UBASH3B, USP28, VLDLR, WARS2, XPNPEP3, ZC3H12D, ZMYM1, ZNF117, ZNF471, ZNF490, ZNF595, ZNF708, ZNF716, ZNF718, ZNF726, ZNF728, ZNF732, ZNF880, ZNF90, ZRANB3

Gene set: DAY 0 AND DAY 3 DMSO UPREGULTED GENES
